Organism: Gallus gallus
Source: Gene Ontology annotations
Aspect: molecular function
Evidence codes: IEA electronic annotation

Genes annotated directly (1):
- MATCAP1: enables, IEA

GO term: tubulin-tyrosine carboxypeptidase activity
Catalysis of the reaction: C-terminal L-alpha-aminoacyl-L-glutamyl-L-glutamyl-L-tyrosyl-[tubulin] + H2O = C-terminal L-alpha-aminoacyl-L-glutamyl-L-glutamyl-[tubulin] + L-tyrosine.
Identifier: GO:0106423
Synonyms: tubulinyl-Tyr carboxypeptidase
Parent terms: is a metallocarboxypeptidase activity
